Phenotype: small molecule transport: absent (inositol)
Species: Saccharomyces cerevisiae S288C
Database: Saccharomyces Genome Database phenotype annotations
Parent terms: is a small molecule transport: absent

Genes whose perturbation gives this phenotype (3):
- KCS1 (inositol polyphosphate kinase KCS1): null, classical genetics, low phosphate, inositol export is stopped in the null mutant after 5 min in low phosphate media, phenocopying pho84 PMID:42567923
- PHO84 (phosphate transporter PHO84): null, classical genetics, low phosphate, inositol export is stopped in the null mutant after 5 min in low phosphate media PMID:42567923
- VIP1 (inositol polyphosphate kinase VIP1): null, classical genetics, low phosphate, inositol export is stopped in the null mutant after 5 min in low phosphate media, phenocopying pho84 PMID:42567923
